Gene list: TG(22:4(7Z,10Z,13Z,16Z)/18:3(6Z,9Z,12Z)/18:4(6Z,9Z,12Z,15Z))
Species: Homo sapiens
Database: Harmonizome dataset HMDB Metabolites of Enzymes
Link: http://www.hmdb.ca/metabolites/HMDB54787
Set type: metabolite
Association: protein-metabolite associations by manual literature curation
Measurement: association by literature curation

Genes (34):
APOE, MOGAT2, LIPC, MOGAT1, MTTP, LIPF, CD36, APOB, MOGAT3, DGAT1, PNPLA3, LIPA, APOC3, CPT1B, LIPG, DGAT2, LIPE, PNPLA4, CPT2, PNLIPRP1, CETP, CPT1A, PNLIPRP2, APOA1, PNLIP,
CES1, P4HB, CEL, APOA5, MGLL, SLC27A1, APOA4, LPL, PLB1
